# negative regulation of primary miRNA processing

Organism: Canis lupus familiaris
Source: Gene Ontology annotations
Aspect: biological process
Evidence codes: IEA electronic annotation

Any process that stops, prevents or reduces the frequency, rate or extent of primary microRNA processing.

Genes annotated directly (1):
- STAT3 (signal transducer and activator of transcription 3): involved in, IEA

Identifier: GO:2000635
Synonyms: negative regulation of pri-miRNA processing; negative regulation of primary microRNA processing
Parent terms: is a negative regulation of miRNA processing; is a regulation of primary miRNA processing
Regulates: negatively regulates primary miRNA processing
